Organism: Homo sapiens
Source: DGIdb

Targets (8):
- CFTR (CF transmembrane conductance regulator): PharmGKB
- TRPA1 (transient receptor potential cation channel subfamily A member 1): activator; GuideToPharmacology
- ANO1 (anoctamin 1): blocker; GuideToPharmacology
- CLCN2 (chloride voltage-gated channel 2): blocker; GuideToPharmacology
- MAPT (microtubule associated protein tau): DTC
- CYP2C9 (cytochrome P450 family 2 subfamily C member 9): DTC
- HSPA5 (heat shock protein family A (Hsp70) member 5): DTC
- CLCN7 (Cl-/H+ antiporter 7): blocker; GuideToPharmacology

Compound: NPPB
